Organism: Escherichia coli K-12
Source: Gene Ontology annotations
Aspect: biological process
Evidence codes: IBA biological aspect of ancestor; IDA direct assay; IEA electronic annotation

Genes annotated directly (1):
- panF (pantothenate:Na(+) symporter): acts upstream of or within, IDA PMID:3888959 | involved in, IEA; IBA

GO term: pantothenate transmembrane transport
The process in which pantothenate is transported across a membrane. Pantothenate is the anion of pantothenic acid, the amide of beta-alanine and pantoic acid; it is a B complex vitamin that is a constituent of coenzyme A and is distributed ubiquitously in foods.
Identifier: GO:0015887
Synonyms: pantothenate membrane transport; pantothenate transport; vitamin B5 transport
Parent terms: is a monocarboxylic acid transport; is a vitamin transmembrane transport; is a modified amino acid transport; is a carboxylic acid transmembrane transport
